# abnormal laryngeal mucosa goblet cell morphology

Organism: Mus musculus
Source: Mouse Genome Informatics, Mammalian Phenotype annotations of single-gene genotypes

any structural anomaly of the epithelial cells lining the larynx, which produce mucins

Genes whose perturbation gives this phenotype (1):
- Spdef (SAM pointed domain containing ets transcription factor): Spdef<tm1.1Cle>/Spdef<tm1.1Cle> PMID:19759516

Identifier: MP:0002241
Synonyms: abnormal goblet cells of the laryngeal mucosa morphology
Parent terms: is a abnormal laryngeal mucosa morphology
